GO term: pyridoxal 5'-phosphate salvage
Species: Xenopus laevis
Database: Gene Ontology annotations
Description: Any process that generates pyridoxal 5'-phosphate, the active form of vitamin B6, from derivatives of it without de novo synthesis.
Identifier: GO:0009443
Synonyms: pyridoxal 5' phosphate salvage
Parent terms: is a pyridoxal 5'-phosphate biosynthetic process; is a metabolic compound salvage
Aspect: biological process
Evidence codes: IEA electronic annotation

Genes annotated directly (2):
- pdxk.S (pyridoxal kinase S homeolog): acts upstream of or within, IEA
- pdxk.L (pyridoxal kinase L homeolog): acts upstream of or within, IEA
